Organism: Xenopus laevis
Source: Gene Ontology annotations
Aspect: molecular function
Evidence codes: IEA electronic annotation; ISS sequence or structural similarity

Genes annotated directly: enables, IEA (7):
npnt.S, svep1.L, npnt.L, cd9.S, lama5.L, thy1.L, nisch.S

Genes annotated directly: enables, ISS (5):
- cxcl12.L (C-X-C motif chemokine ligand 12 L homeolog)
- fgf1.L (fibroblast growth factor 1 L homeolog)
- fgf2.L (fibroblast growth factor 2 L homeolog)
- igf2.L (insulin like growth factor 2 L homeolog)
- igf2.S (insulin like growth factor 2 S homeolog)

GO term: integrin binding
Binding to an integrin.
Identifier: GO:0005178
Parent terms: is a signaling receptor binding; is a protein-containing complex binding; is a cell adhesion molecule binding
